# abnormal renal corpuscle morphology

Organism: Mus musculus
Source: Mouse Genome Informatics, Mammalian Phenotype annotations of single-gene genotypes

any structural anomaly of the structure containing the glomerular capsule and the glomerulus that serves as the initial blood-filtering component of a nephron

Genes whose perturbation gives this phenotype (2):
- Gdnf (glial cell line derived neurotrophic factor): Gdnf<tm1Lmgd>/Gdnf<+> PMID:11422733; Gdnf<tm1Lmgd>/Gdnf<+> PMID:12574104
- Was (Wiskott-Aldrich syndrome): Was<tm1Sbs>/Was<tm1Sbs> PMID:22302739; Was<tm1Sbs>/Y PMID:22302739

Further genes annotated to more specific terms (293):
Nfe2l2, Bmp4, Aga, C3, Igf2bp1, Tal1, Dcn, Gata5, Mgat2, Dnase1, Rpl22, Ptpro, Lgr4, C4b, Tiparp, Nphp3, Zdhhc13, Ampd2, Ccr1, Nphs2, Unc93b1, C1galt1, Grk6, E2f2, Mims2,
Ptprc, Tns2, Lyn, G6pc1, Col18a1, Cd1d1, Socs1, Adm, Col4a5, Nos3, Tlr8, Aprt, Bcr, Bag6, Tk1, F2rl1, Mas1, Hmox1, Col17a1, Bmper, Rubcn, Fcgr2b, Lgmn, Gas6, Pdss2,
Cdkn1a, Fgf23, Gnb1l, Col4a3, Rassf5, Arfip2, Kirrel1, Sptb, Il12rb2, Gt(ROSA)26Sor, Upk1a, Cybb, Adar, Tusc2, Itga3, Cd72, Top3b, B4galt1, Bcl2, Lifr, Rhpn1, Trps1, Met, Plcg2, Cd151,
Smad3, Mks1, Ccr2, Ret, Pdgfb, Lama5, Bicc1, Ro60, Ptpn22, a, Pkhd1, Ank1, Pld4, Hr, Bsg, Umod, Mmp14, Coro2b, Man2a1, Bcl2l11, Ccni, Ddr1, Xdh, Man2c1, Dkc1,
Ift172, Golm1, Abca1, Dlg1, Wnt11, Cfi, Os, Rtn3, Tie1, Naglu, Pycr2, Gstk1, Fen1, Fbln1, Fgfr2, Gadd45a, Foxc2, Ifng, Gprc5a, Jak1, Prkdc, Crim1, Tnfrsf13b, Myo1e, Gusb,
Mir192, Wtip, Apcs, Zfp36, Wipf1, Lrrc55, Sgpl1, Cep55, Itsn2, Polb, Arid5b, Wt1, Rrm2b, Myh9, Pja2, Nckap1l, Dtx1, Mafb, Nphp1, Hp, Sirt1, Nf1, Pex13, Wwtr1, Ptgs2,
Fgl2, Prdx6, Ikzf3, Ppt1, Gpr4, Trpv1, Mta2, Cd2ap, Notch2, Foxd1, Ager, Cpb2, Clic5, Pax2, Mgp, Mpv17, Actn4, Cebpb, Clec2h, Pbx1, Sctr, Ncf2, Glis2, Arhgdia, Col4a4,
Fasl, Cldn17, Cd55, Nphs1, Lepr, Tnfaip2, Pdgfrb, Fras1, Lamc1, Atp7a, bh, Slc3a1, Hprt1, Apela, Lmx1b, Stag1, Mitf, Cfh, Esr1, Agt, Lpo, Grm1, Zfp950, Lzts2, Myo9a,
Chd2, Fgfrl1, Col4a1, Spta1, Trex1, Cdkn2c, Lamb2, Fat1, Uox, Lat, Mtus1, Comt, Tcf21, Gne, urehr1, Ins2, Ido1, Fas, Pkd2, Nr3c2, Scarf1, Clu, Rasgrp1, Bdkrb2, Pgm3,
Podxl, Wnt4, Cd209b, Rc3h1, Limk2, Bmp7, Mxi1, Uros, Bbs10, Itga1, Glb1, Pdcd1, Vegfa, Apoe, Bcam, Sall1, Lcat, Stox1, Traf3ip2, Inpp5e, Ptgis, Kcnma1, Fam20c, Dusp22, Suco,
Anta, Mocos, Esrrg, Arhgap35, Pds5a, Pkn1, Scgb1a1, Clcnkb, Gpx7, Ace, Invs, Serpine1, Tnip1, Ifih1, Lbr, Lep, Asb4, Glis3, Tns1, Cyp19a1, Ermp1, Adipoq, Asl, Mtss1, Relb,
Coro1a, Tlr7, Prkcd, Magi2, Ash1l, Bhlhe40, Ren1, Pik3c2a, Syk, Pgap3, Gadd45b, C1qa, Mgat5, Tank, Cdkn1c, Kit, 4933425B07Rik, Mark2

Identifier: MP:0002827
Synonyms: abnormal cortical renal corpuscle morphology; abnormal malphighian corpuscle morphology
Parent terms: is a abnormal kidney cortex morphology; is a abnormal nephron morphology
Child terms with annotated genes: abnormal renal glomerular capsule morphology (108); abnormal renal glomerulus morphology (266); abnormal kidney afferent arteriole morphology (5); abnormal kidney efferent arteriole morphology (2); abnormal extraglomerular mesangium morphology (1); abnormal renal glomerulus basement membrane morphology (43)
